Paraparesis
Homo sapiens, DisGeNET, all sources

UMLS: C0221166
Class: Sign or Symptom

Score 0.1 to 0.3 (21):
- HMOX1 (heme oxygenase 1)
- ABCD1 (ATP binding cassette subfamily D member 1)
- CLTC (clathrin heavy chain)
- CYP27A1 (cytochrome P450 family 27 subfamily A member 1)
- FUS (FUS DNA/RNA binding protein)
- GJA1 (gap junction protein alpha 1)
- GJB1 (gap junction protein beta 1)
- HMBS (hydroxymethylbilane synthase)
- SP110 (SP110 nuclear body protein)
- NF1 (neurofibromin 1)
- PRPS1 (phosphoribosyl pyrophosphate synthetase 1)
- VCP (valosin containing protein)
- TNFRSF11A (TNF receptor superfamily member 11a)
- SQSTM1 (sequestosome 1)
- HERC2 (HECT and RLD domain containing E3 ubiquitin protein ligase 2)
- ATP13A2 (ATPase cation transporting 13A2)
- TARDBP (TAR DNA binding protein)
- TBK1 (TANK binding kinase 1)
- SLC19A3 (solute carrier family 19 member 3)
- C9orf72 (C9orf72-SMCR8 complex subunit)
- CHCHD10 (coiled-coil-helix-coiled-coil-helix domain containing 10)

Score below 0.1, mostly text-mined (10):
SPAST, CD6, HSPD1, MPZ, MTHFR, MT-TE, MTX1, CNTN3, THBS1, ATF7IP
